Phenotype: blood cell
Species: Danio rerio
Database: ZFIN single-gene phenotypes, by affected structure or process
Description: A cell found predominately in the blood.
Identifier: ZFA:0009044
Synonyms: blood cells
Parent terms: is a hematopoietic cell; part of blood
Child terms with annotated genes: nucleate erythrocyte (236); thrombocyte (54)
Aspect: zebrafish anatomy

Genes whose perturbation gives this phenotype (65):
- adnp2a (ADNP homeobox 2a): (absent) WT + MO1-adnp2a ZDB-PUB-121019-39
- adnp2b (ADNP homeobox 2b): (decreased amount) WT + MO1-adnp2b ZDB-PUB-121019-39; (decreased amount) WT + MO2-adnp2b ZDB-PUB-121019-39
- adnpa (activity dependent neuroprotector homeobox a): (decreased amount) WT + MO1-adnpa ZDB-PUB-121019-39
- adnpb (activity dependent neuroprotector homeobox b): (decreased amount) WT + MO1-adnpb ZDB-PUB-121019-39
- aldh1l1 (aldehyde dehydrogenase 1 family, member L1): (accumulation bulbus arteriosus) WT + MO2-aldh1l1 ZDB-PUB-140513-121
- ap1g1 (adaptor related protein complex 1 subunit gamma 1): (mislocalised) sd2Tg; y1Tg + MO2-ap1g1 ZDB-PUB-170405-7
- ap1g2 (adaptor related protein complex 1 subunit gamma 2): (mislocalised) sd2Tg; y1Tg + MO1-ap1g2 ZDB-PUB-170405-7
- apela (apelin receptor early endogenous ligand): (increased accumulation trunk) apela<a141/a141> (AB/TL) ZDB-PUB-140317-12
- apoc2 (apolipoprotein C2): (decreased amount) apoc2<sd38/sd38> (AB) ZDB-PUB-180405-10; (hemoglobin decreased amount) apoc2<sd38/sd38> (AB) ZDB-PUB-180405-10
- bmp7a (bone morphogenetic protein 7a): (decreased amount) bmp7a<ty68a/ty68a> ZDB-PUB-970210-7
- bmper (BMP binding endothelial regulator): (decreased amount) WT + MO4-bmper ZDB-PUB-070711-43; (decreased amount) WT + MO3-bmper ZDB-PUB-070711-43
- ccr7 (C-C motif chemokine receptor 7): (decreased amount) WT + MO1-ccr7 ZDB-PUB-050818-2; (decreased amount) sd2Tg; y1Tg + MO1-ccr7 ZDB-PUB-050818-2
- cdx4 (caudal type homeobox 4): (decreased amount) sd2Tg + MO1-cdx4 ZDB-PUB-160603-3
- cul4a (cullin 4A): (decreased amount) WT + MO2-cul4a ZDB-PUB-190519-3
- dhx8 (DEAH-box helicase 8): (absent) dhx8<hg9/hg9>; y1Tg (EKW) ZDB-PUB-120315-3
- dnmt3bb.1 (DNA methyltransferase 3 beta, tandem duplicate b.1): (DNA-methyltransferase activity decreased occurrence) EKW + MO2-dnmt3bb.1 ZDB-PUB-160128-4
- dre-mir-132-1 (microRNA 132-1): (increased accumulation ventricular system) AB + MO1-dre-mir-132-1 ZDB-PUB-170422-7
- etnppl (ethanolamine-phosphate phospho-lyase): (decreased amount) WT + MO1-etnppl ZDB-PUB-050818-2; (decreased amount) sd2Tg; y1Tg + MO1-etnppl ZDB-PUB-050818-2
- etsrp (ETS1-related protein): (decreased amount) sd2Tg; tsu2013Tg + MO2-etsrp ZDB-PUB-160603-3
- etv5a (ETS variant transcription factor 5a): (decreased amount) TU + MO5-etv5a ZDB-PUB-131112-9
- etv6 (ETS variant transcription factor 6): (decreased amount) WT + MO1-etv6 ZDB-PUB-141005-5; (increased amount) WT + MO1-etv6 ZDB-PUB-141005-5; (decreased amount) WT + MO2-etv6 ZDB-PUB-141005-5; 1 more
- foxm1 (forkhead box M1): (decreased amount) sd2Tg; y1Tg + MO1-foxm1 ZDB-PUB-050818-2; (decreased amount) WT + MO1-foxm1 ZDB-PUB-050818-2
- gin: (decreased amount) gin<m47/m47> (SING) ZDB-PUB-970210-24
- glrx5 (glutaredoxin 5 homolog (S. cerevisiae)): (low saturation) glrx5<t22802/t22802> ZDB-PUB-050825-2
- gna13b (G protein subunit alpha 13b): (decreased amount) WT + MO2-gna13b ZDB-PUB-101201-39; (absent) WT + MO2-gna13b ZDB-PUB-101201-39
- gon4lb (gon-4 like b): (decreased amount) gon4lb<tu24/tu24> ZDB-PUB-970210-12
- hey2 (hes related family bHLH transcription factor with YRPW motif 2): (accumulation trunk vasculature) hey2<hsc25/hsc25>; sd2Tg ZDB-PUB-181026-14
- hspa9 (heat shock protein family A (Hsp70) member 9): (decreased amount) hspa9<hi3366Tg/hi3366Tg> ZDB-PUB-081029-13
- ier3ip1 (immediate early response 3 interacting protein 1): (decreased amount) sd2Tg; y1Tg + MO1-ier3ip1 ZDB-PUB-050818-2; (decreased amount) WT + MO1-ier3ip1 ZDB-PUB-050818-2
- igfbp7 (insulin like growth factor binding protein 7): (decreased amount) AB/TU + MO2-igfbp7 ZDB-PUB-090629-14; (decreased amount) AB/TU + MO1-igfbp7 ZDB-PUB-090629-14
- irak3 (interleukin 1 receptor associated kinase 3): (decreased amount) sd2Tg; y1Tg + MO1-irak3 ZDB-PUB-050818-2; (decreased amount) WT + MO1-irak3 ZDB-PUB-050818-2
- jak2a (Janus kinase 2a): (decreased amount) WT + MO2-jak2a ZDB-PUB-070625-7; (decreased amount) WT + MO1-jak2a ZDB-PUB-070625-7
- lclat1 (lysocardiolipin acyltransferase 1): (decreased amount) WT + MO3-lclat1 ZDB-PUB-080414-6
- linc-tr: (morphology) WT + MO2-linc-tr ZDB-PUB-140410-20
- lpla (lipoprotein lipase a): (decreased amount) lpla<sd51/sd51> (AB) ZDB-PUB-180405-10
- mafba (MAF bZIP transcription factor Ba): (decreased amount) sd2Tg; y1Tg + MO1-mafba ZDB-PUB-050818-2; (decreased amount) WT + MO1-mafba ZDB-PUB-050818-2
- meis1b (Meis homeobox 1 b): (decreased amount) WT + MO1-meis1b ZDB-PUB-101108-31
- mrps6 (mitochondrial ribosomal protein S6): (decreased amount) WT + MO1-mrps6 ZDB-PUB-050818-2; (decreased amount) sd2Tg; y1Tg + MO1-mrps6 ZDB-PUB-050818-2
- myct1a (myc target 1a): (decreased amount) WT + MO1-myct1a ZDB-PUB-050818-2
- ncoa1 (nuclear receptor coactivator 1): (accumulation yolk) sd2Tg; zf531Tg + MO2-ncoa1 ZDB-PUB-161215-13; (accumulation caudal fin anatomical region) sd2Tg; zf531Tg + MO2-ncoa1 ZDB-PUB-161215-13
- npas4l (neuronal PAS domain protein 4 like): (decreased amount) npas4l<sm0/sm0> ZDB-PUB-100330-17; (decreased amount) npas4l<fv087b/fv087b>; la781Tg/la781Tg ZDB-PUB-080414-6
- nt5c2a (5'-nucleotidase, cytosolic IIa): (cytoplasm decreased amount) nt5c2a<sa17723/sa17723> ZDB-PUB-201002-190; (nucleus increased amount) nt5c2a<sa17723/sa17723> ZDB-PUB-201002-190
- prkcbb (protein kinase C, beta b): (decreased amount) WT + MO1-prkcbb ZDB-PUB-050818-2; (decreased amount) sd2Tg; y1Tg + MO1-prkcbb ZDB-PUB-050818-2
- ptpn21 (protein tyrosine phosphatase non-receptor type 21): (aggregated) WT + MO1-ptpn21 ZDB-PUB-071001-19
- ptpn9a (protein tyrosine phosphatase non-receptor type 9a): (decreased amount) WT + MO1-ptpn9a ZDB-PUB-140513-152
- racgap1 (Rac GTPase activating protein 1): (decreased amount) racgap1<ta52a/ta52a> ZDB-PUB-160625-7; (increased size) racgap1<ta52a/ta52a> ZDB-PUB-160625-7
- rassf8b (Ras association domain family member 8b): (decreased amount) WT + MO1-rassf8b + MO2-rassf8b ZDB-PUB-050818-2; (decreased amount) sd2Tg; y1Tg + MO1-rassf8b + MO2-rassf8b ZDB-PUB-050818-2
- rps7 (ribosomal protein S7): (hemoglobin complex decreased amount) WT + MO1-rps7 ZDB-PUB-110520-25
- scube1 (signal peptide, CUB domain, EGF-like 1): (decreased amount) WT + MO3-scube1 ZDB-PUB-130108-1
- sh3gl3b (SH3-domain GRB2-like 3b): (accumulation sinus venosus) AB + MO1-sh3gl3b ZDB-PUB-130410-33
- sh3kbp1 (SH3-domain kinase binding protein 1): (accumulation sinus venosus) AB + MO1-sh3kbp1 ZDB-PUB-130410-33
- slc40a1 (solute carrier family 40 member 1): (decreased amount) sd2Tg; y1Tg + MO1-slc40a1 ZDB-PUB-050818-2; (decreased amount) WT + MO1-slc40a1 ZDB-PUB-050818-2
- snx5 (sorting nexin 5): (decreased amount) sd2Tg; y1Tg + MO1-snx5 ZDB-PUB-050818-2; (decreased amount) WT + MO1-snx5 ZDB-PUB-050818-2
- sparc (secreted protein, acidic, cysteine-rich (osteonectin)): (decreased amount) sd2Tg; y1Tg + MO1-sparc ZDB-PUB-050818-2; (decreased amount) WT + MO1-sparc ZDB-PUB-050818-2
- spry4 (sprouty homolog 4 (Drosophila)): (decreased amount) WT + MO1-spry4 + MO2-spry4 ZDB-PUB-050818-2; (decreased amount) sd2Tg; y1Tg + MO1-spry4 + MO2-spry4 ZDB-PUB-050818-2
- suz12a (SUZ12 polycomb repressive complex 2 subunit a): (decreased amount) sd2Tg; y1Tg + MO1-suz12a ZDB-PUB-050818-2; (decreased amount) WT + MO1-suz12a ZDB-PUB-050818-2
- syt13 (synaptotagmin XIII): (decreased amount) sd2Tg + MO1-syt13 ZDB-PUB-070122-38
- tbx16 (T-box transcription factor 16): (decreased amount) tbx16<b104/b104> ZDB-PUB-130909-3
- tdg.1 (thymine DNA glycosylase, tandem duplicate 1): (accumulation yolk) sd2Tg; zf531Tg + MO2-tdg.1 ZDB-PUB-161215-13; (accumulation caudal fin anatomical region) sd2Tg; zf531Tg + MO2-tdg.1 ZDB-PUB-161215-13
- tert (telomerase reverse transcriptase): (apoptotic) la781Tg + MO1-tert ZDB-PUB-081022-9; (decreased amount) WT + MO1-tert + MO4-tp53 ZDB-PUB-081022-9; (decreased amount) WT + MO1-tert ZDB-PUB-081022-9; 2 more
- tfec (transcription factor EC): (decreased amount) tfec<ug103/ug103> ZDB-PUB-160713-4
- tpcn2 (two pore segment channel 2): (accumulation heart) tpcn2<dhkz1a/dhkz1a> (AB/TU) ZDB-PUB-170410-9
- uchl5 (ubiquitin carboxyl-terminal hydrolase L5): (accumulation yolk) sd2Tg; zf531Tg + MO2-uchl5 ZDB-PUB-161215-13
- vgll4b (vestigial-like family member 4b): (decreased amount) vgll4b<zf3437/zf3437> ZDB-PUB-190921-4
- zgc:158482 (zgc:158482): (decreased amount) sd2Tg + MO1-zgc:158482 ZDB-PUB-070122-38

Further genes annotated to more specific terms (258):
dnmt1, vegfab, erbb4a, esama, pld1a, dre-mir-143-1, wdr26b, sptb, lpar3, prkcaa, rps15a, gpr34l, smarca5, rigi, clb, dre-mir-451a, csnk2b, hmgcs1, epg5, med12, mecom, lars1b, rplp2b, drc9, arrb1,
gfi1aa, alas2, f8, cfap251, slc25a37, ncor2, nfe2, dpy30, pink1, stn1, marchf2, abcd4, brf1a, ddx21, ddx41, unm_te264, socs1a, rcor1, bambia, ccm2, ptprja, atp5if1a, trnt1, apex1, nop10,
arhgef7b, cbl, ppox, smad1, rps9, psmd13, mylka, pbx1a, rps3, rps27.1, pycard, smim1, mfn2, cul4b, aggf1, dlst, tnfrsf1b, ccnb1, bdh2, rps29, c1ql4l, slc48a1b, fer, bco2l, waslb,
alas1, mta3, rasip1, hif1al, pdzk1ip1, tfpi2, rpl35a, rpl11, sec23b, mre11a, trim33, fanca, stra6, kif1b, itga2b, hsd17b4, zmiz1a, zrsr2, kmt2a, hoxd4a, clpxa, tbr, plcg1, stat1b, kalrnb,
usb1, gata2a, gre, akap10, cdh5, enpp2, gata1a, birc5a, stat5a, aco1, brf1b, atrx, abcb10, clocka, cdk9, rbpms, fbxo5, tfr1a, rpl36a, brd2a, jupa, nckap1l, lmo2, ezh2, camk4,
ufm1, brd4, slc4a1a, jam3b, s1pr1, klf6a, rasa3, brd2b, snx3, slc11a2, rad51c, p2ry12, sfxn1, cisha, slc25a39, lrrc10, myb, mpl, gfi1b, ncoa4, hemgn, klf3, tmem88a, runx1, csrnp1b,
slc22a5, wasla, slc30a10, pank2, rps19, unm_m594, drll.3, nipblb, lrrc32, lpar2a, dre-mir-731, rad21a, adam8a, ddx18, kalrna, ism1, npc1, dkc1, dre-mir-462, ago2, isca1, dcbld2, epor, sf3b1, klf9,
tet2, adamts13, rad51, piezo1, klf17, satb1b, pttg1ipb, thpo, osmr, iba57, naca, tspo, rpl18, coasy, tal1, adtrp1, kras, lrrc15, vhl, pdia5, rpl27, fech, eif1axb, lmo4la, tmprss6,
tfa, fam76b, sti, shoc2, sufu, cbfa2t3, cald1b, rpl35, epb41b, g6pd, zfpm1, wnt5b, rps24, rnf213a, tmem14ca, eng, rgs18, spi2, unm_m547, gja1b, epoa, glrx3, pard3ab, ufl1, kitb,
flvcr1, kdm1a, pdcd2, birc5b, sat1b, zin, rpl5a, trim2a, sfxn4, rps14, tp53, clpxb, ltv1, gp1ba, csrnp1a, cab, mastl, urod, emilin1a, paw, osm, hsp70l, opa1, smox, rplp1,
bif1.1, smad5, arpc1b, taf3, max, kdsr, smarcal1, brd3a
